# 4-hydroxyphenylacetate catabolic process

Organism: Pseudomonas aeruginosa PAO1
Source: Gene Ontology annotations
Aspect: biological process
Evidence codes: IEA electronic annotation

The chemical reactions and pathways resulting in the breakdown of 4-hydroxyphenylacetate.

Genes annotated directly (2):
- hpcC (5-carboxy-2-hydroxymuconate semialdehyde dehydrogenase): involved in, IEA
- PA4122 (hypothetical protein): involved in, IEA

Identifier: GO:1901023
Synonyms: 4-hydroxyphenylacetate breakdown; 4-hydroxyphenylacetate catabolism; 4-hydroxyphenylacetate degradation
Parent terms: is a phenol-containing compound catabolic process; is a monocarboxylic acid catabolic process; is a 4-hydroxyphenylacetate metabolic process
